Organism: Homo sapiens
Source: Enrichr library Rare Diseases GeneRIF Gene Lists
Set type: genes associated with a disease
Resource: https://www.ncbi.nlm.nih.gov/gene/about-generif

Genes (46):
JAM3, RBFOX2, MYH6, TNNI3, IFNG, NPPB, KMT2D, TGFB1, HAND2, APOE, SHMT1, FOXL1, PDGFA, SMYD1, LEP, GJA1, CDH2, BHMT, VEGFA, OFD1, JAG1, TNF, EHMT1, NPPA, ERBB4,
MTHFR, LCN2, NOS3, CCL2, FOXP1, TCN2, EDN1, MTRR, HAND1, ETS1, S100B, NKX2-5, FOXF1, GATA4, CCNQ, NOTCH1, TBX5, MCTP2, FOXC2, MTR, IL10

Gene set: Hypoplastic left heart syndrome
